# limb bud formation

Organism: Mus musculus
Source: Gene Ontology annotations
Aspect: biological process
Evidence codes: IEA electronic annotation; IEP expression pattern; IMP mutant phenotype; ISO sequence orthology

The process pertaining to the initial formation of a limb bud from unspecified parts. This process begins with the formation of a local condensation of mesenchyme cells within the prospective limb field, and ends when a limb bud is recognizable.

Genes annotated directly (9):
- Col2a1 (collagen, type II, alpha 1): involved in, IEP PMID:20940257
- Fgf10 (fibroblast growth factor 10): acts upstream of or within, IMP (results in formation of limb) PMID:9784490
- Fgfr2 (fibroblast growth factor receptor 2): acts upstream of or within, IMP (results in formation of limb) PMID:10518547; IMP PMID:9435295
- Plxna2 (plexin A2): involved in, IEP PMID:19666519
- Sema3c (sema domain, immunoglobulin domain (Ig), short basic domain, secreted, (semaphorin) 3C): involved in, IEP PMID:19666519
- Shh (sonic hedgehog signaling molecule): acts upstream of or within, IMP PMID:11118883
- Sox9 (SRY (sex determining region Y)-box 9): involved in, IEP PMID:20940257
- Wnt3 (WNT family member 3): involved in, IEA; ISO
- Zfp219 (zinc finger protein 219): involved in, IEP PMID:20940257

Identifier: GO:0060174
Synonyms: limb formation; limbbud formation
Parent terms: is a anatomical structure formation involved in morphogenesis; part of limb morphogenesis
